Gene set: NCI-H209
Species: Homo sapiens
Database: Harmonizome dataset Klijn et al., Nat. Biotechnol., 2015 Cell Line Gene Mutation Profiles
Description: Small cell lung cancer cell line. (BRENDA Tissue and Enzyme Source Ontology, BTO_0003020)
Set type: cell line
Association: gene-cell line associations by mutation of gene in cell line
Measurement: single nucleotide polymorphism by microarray

Genes (86):
G6PD RGL2 DGKZ TSPAN31 MAGEL2 AKAP6 ABHD16A TMEM70 TECPR2 HCN1 SCAPER LINGO1 CCZ1B CEP152 PSMC6 MEN1 ZNF454 NUMA1 P3H1 UVRAG PRKAR1B PRPF8 HERC2 NECTIN3 HECTD4
MLLT3 VEGFB UBR1 LZTS3 TBX6 BTBD2 ZNF414 FBXL19 LRRC8E ENO4 KIF21A FHIP2A SPTB LAMP5 CMTR1 KMT2C INTS1 DNAJC6 NRDE2 CAMSAP1 OSBPL11 TIAM1 SEC22B ZNF717 ADCY1
UBXN4 RAB11FIP3 CTSV ARSK HECTD2 TTBK2 AMER2 SYNGR3 TONSL MXRA8 LINS1 VPS13B SLC4A1AP WAPL FOXRED2 PSD3 MARCHF9 GRID2IP UNC80 CHMP2B DDX20 RB1 ABCF3 PCDHB13 ZNF571
KMT2D AGA TMUB2 MYH7B BYSL TRIM36 ACSS3 KRABD4 PIAS4 KLHL29 PLBD2
